Trichorhinophalangeal syndrome type 2
Homo sapiens, Enrichr library Rare Diseases GeneRIF ARCHS4 Predictions

Set type: genes associated with a disease
Resource: https://www.ncbi.nlm.nih.gov/gene/about-generif

Genes (200):
AC002429.5, AC025335.1, ACVR2A, ACVR2B, ADAMTSL3, ADNP, AGO3, AL023806.1, ALG14, ANKRD36, ANKS1B, AP002962.1, ARID2, ASB3, ASPA, ASTN2, ATP9B, ATRX, BAG4, BMPR1B, BROX, BRWD1, BTBD7P1, C11orf42, CACNA1D,
CCDC122, CCDC169, CCDC30, CDKL5, CEP41, CEP43, CFAP69, CHST5, CLN5, CNOT9, CPAMD8, CPLANE1, CTD-2060C23.1, CYSLTR1, DCUN1D3, DST, ENAH, EPB41L4A, ERCC4, EYS, FAM228B, FAM241A, FARP1, FER, FGF13,
FRK, FSIP2, FTO, GAN, GDPGP1, GOLGA2P2Y, GOLGA8UP, GPALPP1, GPATCH2, GPR137C, GPR85, GRAMD4P3, GSTO2, HERC4, HNRNPA1P54, HOOK3, HSBP1, HTN1, INO80C, INTU, KCNE4, KCNJ3, KCNV1, KIAA0408, KIAA1328,
KLF8, KLHL33, KLLN, L34079.2, LCLAT1, LGR6, LIN7C, LRIG2, LRRC69, MAP2K6, MARVELD2, MCF2L2, MGA, MIPOL1, MMS22L, MTHFD2P1, MYL12BP2, NAIF1, NEDD4, NEGR1, NEUROD2, NF1, NXNL2, ODF2L, OLA1P3,
OSBPL6, PAAF1, PAFAH1B2, PAICSP4, PARD6B, PCDH9, PCDHA4, PCDHB1, PDE6A, PDGFA, PDZD7, PGBD4, PIAS2, PLEKHA3, PLEKHA5, POT1, POU5F2, PPARA, PPP1CB, PRLR, RAB12, REV3L, RGPD5, RNF150, RNF152,
RNF217, RNFT2, RO60, RP11-113I24.1, RP11-12A20.4, RP11-227D13.2, RP11-302B13.5, RP11-307A17.2, RP11-38O23.4, RP11-455G16.1, RP11-613M10.9, RP11-667F9.1, RP11-713C19.2, RP4-569D19.5, RPAP2, RPS6KA6, RPSAP48, SAG, SAR1A, SENP2, SENP5, SFT2D2, SHISA9, SHPRH, SKIL,
SLC30A7, SLITRK5, SMAD2, SNRPGP14, SPATA17, SPATA4, SPATA6L, SRGAP2B, SRSF6, SUZ12P1, TAOK1, TBC1D32, TEX9, TIGD1, TMEM182, TMEM212, TMTC3, TNRC6B, TOGARAM1, TOR1AIP2, TRIM72, TTC7B, TULP4, UBE2Q2P1, UBE2W,
UGGT2, UNC93B6, USP8, WNT3, WTIP, Z97634.3, ZBTB20, ZBTB8A, ZBTB8B, ZC3H11D, ZEB1, ZNF121, ZNF26, ZNF280D, ZNF347, ZNF37A, ZNF382, ZNF397, ZNF462, ZNF471, ZNF519, ZNF557, ZNF621, ZNF793, ZNF891
